# G protein-coupled acetylcholine receptor activity

Organism: Caenorhabditis elegans
Source: Gene Ontology annotations
Aspect: molecular function
Evidence codes: IBA biological aspect of ancestor; IDA direct assay; IEA electronic annotation; IGI genetic interaction; IMP mutant phenotype

Combining with acetylcholine and transmitting the signal across the membrane by activating an associated G-protein; promotes the exchange of GDP for GTP on the alpha subunit of a heterotrimeric G-protein complex.

Genes annotated directly (4):
- gar-1 (G-protein coupled receptors family 1 profile domain-containing protein;putative muscarinic acetylcholine receptor gar-1): enables, IDA PMID:9886054; IEA; IBA
- gar-2 (G-protein coupled receptors family 1 profile domain-containing protein;Muscarinic acetylcholine receptor gar-2): enables, IDA PMID:11032868; IGI with goa-1 PMID:18614679; IMP PMID:18614679; IEA; 1 more
- gar-3 (Muscarinic acetylcholine receptor gar-3): enables, IMP PMID:18614679; IEA; IBA
- goa-1 (Guanine nucleotide-binding protein G(o) subunit alpha): enables, IGI with gar-2 PMID:18614679; IMP PMID:18614679

Identifier: GO:0016907
Synonyms: acetylcholine receptor activity, G-protein coupled; G protein coupled acetylcholine receptor activity; G-protein coupled acetylcholine receptor activity; metabotropic acetylcholine receptor activity; muscarinic acetylcholine receptor activity
Parent terms: is a G protein-coupled amine receptor activity; is a acetylcholine receptor activity; is a G protein-coupled neurotransmitter receptor activity
